# positive regulation of protein targeting to membrane (GO:0090314)

Organism: Rattus norvegicus
Source: miEAA, GO Annotations indirect mature

microRNAs (2):
rno-miR-190a-5p, rno-miR-27b-3p
